Wieacker-Wolff syndrome, female-restricted
Homo sapiens, GenCC gene-disease validity submissions

Identifier: MONDO:0026762

Genes (1):
- ZC4H2 (zinc finger C4H2-type containing): definitive (x-linked, Ambry Genetics); definitive (x-linked, G2P) PMID:23623388 PMID:29254829
